Gene list: Neonatal Meningitis
Species: Homo sapiens
Database: Harmonizome dataset DisGeNET Gene-Disease Associations
Link: https://www.disgenet.org/browser/0/1/0/C0456107
Set type: disease
Association: gene-disease associations curated from genetic association studies
Measurement: genetic association by data aggregation from genome-wide association and other genetic association studies

Genes (8):
- CD47 (CD47 molecule)
- CRP (C-reactive protein)
- FCGR1A (Fc gamma receptor Ia)
- HSP90B1 (heat shock protein 90 beta family member 1)
- SERPINB2 (serpin family B member 2)
- SERPINE1 (serpin family E member 1)
- ST13 (ST13 Hsp70 interacting protein)
- THBS1 (thrombospondin 1)
